PCGF6 (polycomb group ring finger 6)
Homo sapiens, ChEA3 tissue library, other lower GI

Content: genes co-expressed with the factor in samples of this tissue

Co-expressed genes (300):
TEX30, MCTS2, RP3-468K18.6, RNFT1, ZFP69, ZBTB6, AC069282.6, TRMT13, OSTCP1, BCAS2, RP11-110I1.5, SGPP1, NXT2, RP13-210D15.8, BBS10, TRIM60P18, VN1R83P, RP11-562I5.2, RP11-255H23.5, CTD-2623N2.3, RP11-724O16.1, MBLAC2, CATSPERE, VPS26A, RP11-242D8.2,
RP11-397J20.1, RP11-611L7.2, AC008746.5, RP11-686D22.3, AC008914.1, RP11-258C19.4, RP11-603J24.9, FOXD4L5, EIF4EP1, RNF146, ARL6, PURB, RP11-458F8.1, LRRC39, THAP1, RP11-562I5.1, PSMD12, TMEM263, RP11-517P14.7, TIGD7, ELOCP19, TSLIG3B, VN1R81P, FCF1P2, RP11-326C3.16,
CCNJ, SMIM17, GTF2A1, ATG4C, ZNF878, CTD-2561J22.2, RP11-521C10.1, SPCS3, FGFR1OP2, FAM76B, RBM45, DCD, PCNP, CTD-2062F14.2, TUBE1, PPP4R1L, CALM2P2, ZHX1, RP4-800G7.3, MICU2, RP4-635E18.9, C18orf54, ZNF624, BMS1P16, IGIP,
KCTD8, ZNF449, ERVFRD-3, ZBTB26, CBFB, ZNF726, TMX3, ERGIC2, PPP6C, ARL13A, PAIP1P1, TRUB1, NOXRED1, UBLCP1, POLR2KP1, ZFP2, SYNCRIP, LYSMD3, IPO7, RP11-478C6.6, CTAGE7P, IFT80, RANP4, ZNF230, RIMOC1,
RP11-390G14.1, TAF5, OCLM, MTX3, NECAB1, UBE2K, C4orf46, BMI1, RFXAP, RAD23B, DSCC1, SCOC, ZBTB33, IMPG1, CTC-493P15.2, GOLGA8J, MAGOH2P, YWHAZP4, TIPRL, CNEP1R1, ZNF781, SLC22A16, ZNF770, STAM2, RAB5A,
INTS13, ZNF25, MTATP6P26, TRAPPC6B, MYBL1, ACTR2, ELMOD2, TAF1A, BNIP3P17, CCDC82, AC087350.1, TAS2R20, CGGBP1, ZNF92, EIF1AX, ZNF670, CTA-246H3.11, SLC68A2P, DPY19L2P4, ELOVL4, RP11-526D8.11, RANBP6, UBE2D1, GTF2IP23, QKI,
SYCP2, ZNF326, KIAA1586, RIOK2, RAB6C, ZRANB2, TMEM167A, RP1-7G5.5, PRPS1P2, MANEA, MAP10, FGF8, RP11-30L15.4, PPP1CB, RP11-678L1.1, SOCS4, STYX, RP11-1365D11.1, RPL31P52, TTC14, ALG6, GTF2H2C_2, RP11-488L18.4, AC073415.2, ANKRD13C,
EMC2, PAX6, POLI, IKZF5, DCAF17, GOLT1B, GOPC, RP11-210N13.1, SRSF10, TRAPPC13, FAM199X, MAK16, EFCAB7, MSTN, DENR, C2orf66, SET, RP11-382D8.3, AC079753.4, CAPZA1, ARL15, EIF3EP1, AACSP1, BIVM, RP11-155G14.5,
NEDD1, DDX6, IMPACT, RP11-585F1.6, ETAA1, SAR1A, MATN3, RCHY1, SLC25A36, UBE2E1, AP1S2, COPS2, GNRH1, TGDS, UFM1, WDR44, RP11-573M3.3, RP11-463D19.2, DIMT1, TFB2M, DCK, GOLGA8CP, DORIP1, C5orf24, RWDD4,
MTND6P21, CYYR1, PATE2, RP11-454L9.2, PHF6, MZT1, UBE2FP3, SEPTIN14, RP11-814E24.3, DNAJC25-GNG10, LIN9, RP11-586E1.1, VCPKMT, FAR1, ZNF833P, LRRC70, SMIM13, SLC30A6, TFAM, MTND5P28, ZDHHC17, ABCE1, ZNF816-ZNF321P, JMY, YAP1,
RUMY4, ZNF732, FMR1, ZNF300, TLCD4-RWDD3, PSMD5, SPATA2P1, SNX16, ERI1, ZNF354C, MTERF3, NFYB, CTD-3105H18.4, TMED10, ZMPSTE24, KYAT3, SLC10A5, RP11-349G13.3, RRH, HTR1F, PDIK1L, FANCL, TMED10P2, CCDC117, PRPF40A,
RP3-382I10.7, SPATA31H1, EPM2AIP1, MSANTD3-TMEFF1, CARNMT1, CTD-2331H12.5, MIS12, SPDYA, GNPDA2, RB1, SLC25A40, TMEM167B, ZNF354A, OR10AE1P, RP11-728K20.1, NHS, SEC63, RP11-346E8.1, BCLAF1, GPR135, GABPA, SFPQ, RP11-797H7.1, BORA, RP1-39G22.4
